Organism: Mus musculus
Source: Enrichr library KOMP2 Mouse Phenotypes 2022
Set type: genes associated with a phenotype
Resource: https://www.mousephenotype.org/

Genes (34):
Abi2, Aimp1, Arl8b, Atp6v0d1, Baz1a, Baz2a, Ccnb1ip1, Cdyl2, Ctsk, Cyrib, Dnah2, Egr1, Epha5, Fam170a, Fblim1, Ggnbp2, Gnpda1, Hook1, Katnal2, L3mbtl4, Lbr, Lhfpl1, Lrrc56, Pcm1, Mcidas,
Mfap4, Myo6, Phyh, Rnf216, Rsf1, Syce2, Vps13b, Wdr62, Zcwpw1

Set: Spermatogenesis Defect (MPATH:797)
